Gene set: inclusion body
Species: Homo sapiens
Database: Harmonizome dataset COMPARTMENTS Experimental Protein Localization Evidence Scores
Description: A discrete intracellular part formed of aggregated molecules such as proteins or other biopolymers. (Gene Ontology, GO_0016234)
Set type: cellular component
Association: protein-cellular component associations by integrating evidence from experimental studies
Measurement: association by data aggregation

Genes (40):
TSPOAP1, ABI1, TRIM66, WDR37, BTN3A1, CDH1, ACVR1C, UNC13B, CALN1, ITFG1, GPR180, SEC62, RSBN1L, PRPF40B, ZNF449, MVB12A, POLD1, XRN2, JAZF1, MLST8, CCT8, ZNHIT6, SYNE2, PGS1, TMEM131,
CHCHD7, RTL5, SIPA1L2, ADCY3, ZFP69, SKP2, ZNF189, ERMARD, PFDN5, URB2, CABIN1, GIT1, PGM3, DBF4B, DLEU1
